primary autosomal recessive microcephaly 6
Rattus norvegicus, Rat Genome Database disease ontology annotations

A primary autosomal recessive microcephaly that has material basis in homozygous or compound heterozygous mutation in the CENPJ gene on chromosome 13q12.

Identifier: DOID:0070290
Synonyms: MCPH6
Parent terms: is a autosomal recessive primary microcephaly
Evidence codes: ISO sequence orthology

Genes annotated directly (1):
- Cpap (centrosome assembly and centriole elongation protein): ISO from CTD; ISO from OMIM; ISO from ClinVar PMID:15793586
